# negative regulation of chemokine (C-X-C motif) ligand 2 production

Organism: Sus scrofa
Source: Gene Ontology annotations
Aspect: biological process
Evidence codes: IEA electronic annotation

Any process that stops, prevents or reduces the frequency, rate or extent of chemokine (C-X-C motif) ligand 2 production.

Genes annotated directly (1):
- OAS1 (2'-5'-oligoadenylate synthetase 1): involved in, IEA

Identifier: GO:2000342
Synonyms: negative regulation of CXCL2 production; negative regulation of MIP-2 production; negative regulation of MIP2 production; negative regulation of SCYB2 production
Parent terms: is a negative regulation of chemokine production; is a regulation of chemokine (C-X-C motif) ligand 2 production
Regulates: negatively regulates chemokine (C-X-C motif) ligand 2 production
